Organism: Danio rerio
Source: ZFIN single-gene phenotypes, by affected structure or process
Aspect: zebrafish anatomy

Genes whose perturbation gives this phenotype (5):
- gnl2 (G protein nucleolar 2): (uninflated) gnl2<bw41c/bw41c> ZDB-PUB-131218-11
- gnl3 (G protein nucleolar 3): (uninflated) gnl3<hu3259/hu3259> ZDB-PUB-131218-11
- gnl3l (G protein nucleolar 3 like): (uninflated) gnl3l<hi1437Tg/hi1437Tg> ZDB-PUB-131218-11
- tshba (thyroid stimulating hormone subunit beta a): (increased ratio whole organism) tshba<ihb570/ihb570> (AB) ZDB-PUB-210828-23
- wnt7bb (wingless-type MMTV integration site family, member 7Bb): (absence of anatomical entity) wnt7bb<sa24585/sa24585> ZDB-PUB-220707-3

Phenotype: posterior chamber swim bladder
The posterior compartment of the swim bladder plays a key role in buoyancy control.  It is connected to the anterior chamber via the ductus communicans.  This chamber corresponds to the swim bladder found in larval fish.
Identifier: ZFA:0001278
Parent terms: is a anatomical entity; is a multi-tissue structure; part of swim bladder
